GO0016812 hydrolase activity acting on carbon nitrogen but not peptide bonds in cyclic amides
Homo sapiens, miEAA, miRWalk GO mature

microRNAs (8):
hsa-let-7b-5p, hsa-miR-130b-5p, hsa-miR-186-5p, hsa-miR-197-3p, hsa-miR-26b-5p, hsa-miR-335-5p, hsa-miR-375-3p, hsa-miR-423-3p
